Organism: Homo sapiens
Source: Enrichr library Tabula Sapiens
Set type: marker genes of a cell type
Resource: https://tabula-sapiens-portal.ds.czbiohub.org/

Genes (100):
RPL27, RPS15A, RPS18, FOS, FAU, RPL12, MT-CO3, RPL13A, RPL38, H3-3A, EIF1, RPS21, RPS11, RPL23A, UBA52, RPS13, RPS24, TMSB4X, PFN1, PABPC1, EEF1A1, RPL30, ARPC2, RPL15, RPS14,
RPL32, ACTG1, MT-ND1, RPS28, FTL, RPS2, RPS15, HLA-DRA, RPL10A, RPL36, ATP5F1E, CST3, RPL35A, PTMA, OAZ1, CD74, RPL41, HLA-DPA1, RPS27A, MT-CO1, RPS19, RPL19, RPL37A, RPL9, SRGN,
RPL27A, RPS7, MT-ND4, RPL39, MT-CYB, TMSB10, MT-ND2, LYZ, RPS23, RACK1, RPS9, RPL7A, RPS4X, RPLP2, MT-ND3, RPL11, RPS3A, RPS3, RPS20, RPS29, RPL26, RPL29, MT-CO2, VIM, RPLP1,
B2M, GPX1, FGL2, MT-ATP6, RPL37, COTL1, GAPDH, RPL18, RPL6, RPL5, AREG, RPS27, RPL28, RPS16, RPL34, FTH1, RPL18A, RPL3, RPS8, RPL21, RPL14, RPS6, HLA-B, TPT1, RPL8

Gene list: Thymus-dendritic Cell
